# mitral valve morphogenesis

Organism: Homo sapiens
Source: Harmonizome dataset GO Biological Process Annotations 2025
Set type: biological process
Association: gene-biological process associations from curated gene annotations
Measurement: association by literature curation

The process in which the structure of the mitral valve is generated and organized. (Gene Ontology, GO_0003183)

Genes (11):
- ACVR1 (activin A receptor type 1)
- ADAMTS19 (ADAM metallopeptidase with thrombospondin type 1 motif 19)
- AXIN2 (axin 2)
- BMPR1A (bone morphogenetic protein receptor type 1A)
- BMPR2 (bone morphogenetic protein receptor type 2)
- DCHS1 (dachsous cadherin-related 1)
- EFNA1 (ephrin A1)
- NOTCH1 (notch receptor 1)
- SMAD6 (SMAD family member 6)
- SOX4 (SRY-box transcription factor 4)
- ZFPM1 (zinc finger protein, FOG family member 1)

Link: http://amigo.geneontology.org/amigo/term/GO:0003183
